striated muscle thin filament (GO:0005865)
Rattus norvegicus, miEAA, GO Annotations indirect mature

microRNAs (1):
- rno-miR-378a-5p
